GAD Gene-Disease Associations
Organism: Homo sapiens
Source: Harmonizome
Gene-disease associations curated from genetic association studies

## Diabetic Neuropathies
Genes: VEGFA

## DiGeorge syndrome
Genes: COMT

## Elephantiasis, Filarial
Genes: MBL2

## Erythema
Genes: IL1RN, TNF, IL1A, IL1B

## fragile X syndrome
Genes: FMR1, AFF2

## Gilbert syndrome
Genes: UGT1A1, UGT1A6

## Glomerulosclerosis, Focal Segmental
Genes: PLCE1, ACTN4, APOL1, TRPC6, ENPEP

## Gonadal Dysgenesis, 46,XY
Genes: AR

## Hallucinations
Genes: PAH, MAOB, SLC6A4, GABRB3, COMT

## HELLP syndrome
Genes: MTHFR, NR3C1, LEPR, VEGFA

## Hirsutism
Genes: CAPN10

## Hyperhomocystinemia
Genes: MTR, MTRR, CBS, MTHFR, NOS3

## tooth agenesis
Genes: IRF6, PAX9

## Impulsivity
Genes: DRD2, DRD4, COMT, SLC6A3

## Machado-Joseph disease
Genes: ATXN3

## methadone toxicity
Genes: CYP1A2, CYP3A4

## Microsatellite Instability
Genes: MSH3

## Paralysis
Genes: BCHE

## Periodontal Diseases
Genes: IL1B, IL10, IL1A, CXCR2, IL6, IL1RN

## Postoperative Complications
Genes: APOE, NOS2, CCR2, CCR5, LTA, TNF

## Scleroderma, Diffuse
Genes: IL10RB

## Seizures
Genes: GABRG2, ABCB1, GABRA1, GRIN1, KCNJ10

